Panel: Mendeliome (part 7 of 24)
Species: Homo sapiens
Database: PanelApp Australia gene panels (green: diagnostic grade; amber: borderline; red: low evidence)
Description: This panel was developed and is maintained by VCGS, and contains genes currently associated with Mendelian gene disorders. This excludes genes listed in the Incidentalome. It is a consensus panel used by RMH.

Genes on the panel, continued:
- IDH2: green, (monoallelic; D-2-hydroxyglutaric aciduria 2, MIM# 613657) PMID:25778941 PMID:27142242
- TRAPPC9: green, (biallelic; Mental retardation, autosomal recessive 13, MIM# 613192) PMID:22549410 PMID:20004765
- ARHGEF38: amber, (monoallelic; Cleft lip/palate MONDO:0016044, ARHGEF38-related) PMID:36493769
- C1QTNF5: green, (monoallelic; Retinal degeneration, late-onset, autosomal dominant MIM#605670) PMID:33949280 PMID:12944416
- ALG2: green, (biallelic; Myasthenic syndrome, congenital, 14, with tubular aggregates, MIM# 616228; Congenital disorder of glycosylation, type Ii, MIM# 607906) PMID:23404334 PMID:24461433
- AMT: green, (biallelic; Glycine encephalopathy MIM#605899; disorder of glycine metabolism) PMID:8188235 PMID:10873393
- AP1S1: green, (biallelic; MEDNIK syndrome 609313; non-syndromic congenital intestinal failure) PMID:32306098
- NEXMIF: green, (x-linked; Mental retardation, X-linked 98 300912) PMID:27358180
- ALX1: green, (biallelic; Frontonasal dysplasia 3, MIM#613456) PMID:27324866 PMID:20451171
- TBX6: green, (biallelic; Spondylocostal dysostosis 5, 122600; Mayer-Rokitansky-K ster-Hauser syndrome, MONDO:0017771, TBX6-related) PMID:8954725 PMID:20503311
- SOHLH1: green, (both monoallelic and biallelic; Ovarian dysgenesis 5 MIM#617690; Spermatogenic failure 32 MIM#618115) PMID:25774885 PMID:16690745
- MID2: red, (x-linked; non-syndromic X-linked intellectual disability MONDO:0019181) PMID:24115387
- SORT1: red, (monoallelic; Low density lipoprotein cholesterol level QTL6] 613589)
- H4C9: green, (monoallelic; Neurodevelopmental syndrome, MONDO:0700092, HIST1H4I-related)
- MIR140: amber, (monoallelic; Spondyloepiphyseal dysplasia, Nishimura type, MIM#	618618) PMID:30804514 PMID:31633310
- PDE4D (phosphodiesterase 4D): green, (monoallelic; Acrodysostosis 2, with or without hormone resistance, MIM# 614613) PMID:22464250 PMID:22464252
- RGS6 (regulator of G protein signaling 6): red, (biallelic; Neurodevelopmental disorder, MONDO:0700092, RGS6-related) PMID:38332109 PMID:25525169
- CELA2A (chymotrypsin like elastase 2A): green, (monoallelic; abdominal obesity-metabolic syndrome 4 MONDO:0032837) PMID:31358993
- GNPTAB: green, (biallelic; GNPTAB-mucolipidosis MONDO:0100122; Mucolipidosis II alpha/beta, MIM# 252500) PMID:20301728 PMID:16465621
- BBS12: green, (biallelic; Bardet-Biedl syndrome 12, MIM# 615989) PMID:19797195 PMID:29633607
- MATR3: green, (monoallelic; Amyotrophic lateral sclerosis 21, MIM# 606070; Distal myopathy) PMID:19344878 PMID:24686783
- IDH1: green, (other; Ollier disease MONDO:0008145; Maffucci syndrome MONDO:0013808) PMID:34393643 PMID:34588213
- ADGRG1: green, (biallelic; Polymicrogyria, bilateral frontoparietal, MIM#606854) PMID:16240336 PMID:33299078
- PLEKHA5: amber, (monoallelic; cleft lip; cleft palate) PMID:29805042
- UNC50: amber, (biallelic; arthrogryposis multiplex congenita MONDO:0015168; congenital myasthenic syndrome MONDO:0018940) PMID:29016857 PMID:33820833
- SLC25A38: green, (biallelic; Anemia, sideroblastic, 2, pyridoxine-refractory, MIM# 205950) PMID:19412178
- TASP1: green, (biallelic; Developmental delay; microcephaly) PMID:31209944 PMID:31350873
- SEMA3A: green, (both monoallelic and biallelic (but biallelic mutations cause a more severe disease form); Hypogonadotropic hypogonadism 16 with or without anosmia - MIM#614897; congenital heart disease) PMID:28075028 PMID:33369061
- DALRD3: amber, (biallelic; Developmental and epileptic encephalopathy, 86 MONDO:0030054) PMID:32427860 PMID:39482881
- CFAP74: green, (biallelic; ciliary dyskinesia, primary, 49, without situs inversus MONDO:0859353) PMID:32555313
- VLDLR: green, (biallelic; Cerebellar hypoplasia and mental retardation with or without quadrupedal locomotion 1, MIM# 224050) PMID:16080122 PMID:18326629
- ARHGEF40 (Rho guanine nucleotide exchange factor 40): amber, (monoallelic; Neurodevelopmental disorder MONDO:0700092)
- RDH11: green, (biallelic; Retinal dystrophy, juvenile cataracts, and short stature syndrome, MIM# 616108) PMID:24916380 PMID:15634683
- TRPS1: green, (monoallelic; Trichorhinophalangeal syndrome, type I, OMIM # 190350; Trichorhinophalangeal syndrome, type III, OMIM # 190351) PMID:11112658 PMID:10615131
- NCAPG2: amber, (biallelic; Khan-Khan-Katsanis syndrome, MIM#	618460) PMID:30609410
- TCP1: green, (monoallelic; Intellectual developmental disorder with polymicrogyria and seizures, MIM# 621021) PMID:39480921
- MYOC: green, (monoallelic; Glaucoma 1A, primary open angle, MIM# 137750) PMID:9005853 PMID:9535666
- PGM3: green, (biallelic; Immunodeficiency 23, MIM# 615816; PGM3-CDG, MONDO:0014353) PMID:30578875 PMID:31231132
- UGP2: green, (biallelic; Epileptic encephalopathy; intellectual disability) PMID:31820119
- PPP2R3C: green, (biallelic; Gonadal dysgenesis, dysmorphic facies, retinal dystrophy, and myopathy, OMIM # 618419) PMID:30893644 PMID:34714774
- CIC: green, (monoallelic; Intellectual developmental disorder, autosomal dominant 45 MIM#617600) PMID:28288114 PMID:21076407
- ECHS1: green, (biallelic; Mitochondrial short-chain enoyl-CoA hydratase 1 deficiency, MIM# 616277; Leigh syndrome MONDO:0009723) PMID:33528536 PMID:34364746
- MYOCD: green, (both monoallelic and biallelic; Megabladder, congenital, MIM# 618719) PMID:31513549 PMID:35005812
- CYBA: green, (biallelic; Chronic granulomatous disease 4, autosomal recessive, MIM# 233690; MONDO:0009308) PMID:2770793
- DNAJC12: green, (biallelic; Hyperphenylalaninemia, mild, non-BH4-deficient, MIM#617384)
- ATP1A3: green, (monoallelic; ATP1A3-associated neurological disorder, MONDO:0700002)
- COCH: green, (both monoallelic and biallelic; Deafness, autosomal dominant 9, MIM# 601369; Deafness, autosomal recessive 110, MIM# 618094) PMID:16151338 PMID:28116169
- PDHA1: green, (x-linked; Pyruvate dehydrogenase E1-alpha deficiency - MIM#312170) PMID:8504309
- RAC1: green, (monoallelic; Intellectual developmental disorder, autosomal dominant 48 MIM#617751) PMID:30042656 PMID:29276006
- MAST3 (microtubule associated serine/threonine kinase 3): green, (monoallelic; Developmental and epileptic encephalopathy 108, MIM#620115) PMID:34185323
- CD96: amber, (monoallelic; C syndrome, MIM#211750) PMID:17847009
- BBS2: green, (biallelic; Bardet-Biedl syndrome 2, MIM# 615981; Retinitis pigmentosa 74, MIM# 616562) PMID:11567139 PMID:16823392
- STT3B: red, (biallelic; Congenital disorder of glycosylation, type Ix 615597) PMID:23842455
- WARS1 (tryptophanyl-tRNA synthetase 1): green, (both monoallelic and biallelic; Neuronopathy, distal hereditary motor, type IX (OMIM:617721); juvenile to adult onset (15-23 years)) PMID:28369220 PMID:31321409
- FANCC: green, (biallelic; Fanconi anemia, complementation group C, MIM# 227645; MONDO:0009213) PMID:31044565 PMID:30792206
- PIK3CA: green, (monoallelic; Megalencephaly-capillary malformation (MCAP) syndrome , MIM#602501; CLAPO syndrome, somatic, MIM# 613089)
- KCNMA1: green, (both monoallelic and biallelic; Generalized epilepsy-paroxysmal dyskinesia syndrome MONDO:0012276; Paroxysmal nonkinesigenic dyskinesia, 3, with or without generalized epilepsy, MIM# 609446) PMID:15937479 PMID:26195193
- GABRD: green, (monoallelic; Susceptibility to epilepsy, MIM#613060) PMID:15115768 PMID:34633442
- RUNX2: green, (monoallelic; Cleidocranial dysplasia MIM#119600; Cleidocranial dysplasia, forme fruste, dental anomalies only MIM#119600) PMID:20301686
- GLMN: green, (monoallelic; Glomuvenous malformations MIM#138000) PMID:11845407 PMID:24961656
- MRPS25: red, (biallelic; Combined oxidative phosphorylation deficiency 50, MIM#	619025; Dyskinetic cerebral palsy) PMID:31039582
- SOX17 (SRY-box transcription factor 17): green, (monoallelic; Vesicoureteral reflux 3 MIM#613674; Pulmonary hypertension, primary, 7, MIM# 621248) PMID:29650961 PMID:31406341
- CYS1: green, (biallelic; Polycystic kidney disease MONDO:0020642, CYS1-related) PMID:41720266 PMID:34521872
- GET3: red, (biallelic; Dilated cardiomyopathy, MONDO:0001644, ASNA1-related) PMID:31461301 PMID:16797549
- MDC1 (mediator of DNA damage checkpoint 1): amber, (biallelic; Oligoasthenoteratozoospermia, MONDO:0850098, MDC1-related) PMID:34089056
- CAMSAP1: green, (biallelic; Cortical dysplasia, complex, with other brain malformations 12, MIM# 620316) PMID:36283405
- MEF2A: red, (monoallelic; {Coronary artery disease, autosomal dominant, 1} 608320)
- DRP2: green, (x-linked; Charcot Marie Tooth, intermediate X-linked; HMSN) PMID:26227883 PMID:11430802
- PAM16 (presequence translocase associated motor 16): green, (biallelic; Spondylometaphyseal dysplasia, Megarbane-Dagher-Melike type, OMIM # 613320) PMID:24786642 PMID:27354339
- NPM1: green, (monoallelic; radial ray defects; short stature) PMID:31570891
- CHST8: red, (biallelic; Peeling skin syndrome, MONDO:0019347, CHST8-realted) PMID:22289416 PMID:28204496
- AHI1 (Abelson helper integration site 1): green, (biallelic; Joubert syndrome 3, MIM#608629) PMID:25616960
- CMPK2: amber, (biallelic; bilateral striopallidodentate calcinosis, MONDO:0008947, CMPK2-related) PMID:36443312
- VSX2: green, (biallelic; Microphthalmia with coloboma 3, MIM# 610092; Microphthalmia, isolated 2, MIM# 610093) PMID:15257456 PMID:17661825
- PAX7: green, (biallelic; Myopathy, congenital, progressive, with scoliosis, MIM# 618578) PMID:31092906 PMID:11030621
- CNP: green, (biallelic; Leukodystrophy, hypomyelinating, 20, MIM# 619071) PMID:32128616 PMID:12590258
- CPEB1 (cytoplasmic polyadenylation element binding protein 1): amber, (monoallelic; Primary ovarian insufficiency, MONDO:0005387, CPEB1-related) PMID:34794894 PMID:33095795
- KRT13: green, (monoallelic; White sponge nevus 2, MIM# 615785) PMID:7493031 PMID:14600690
- SLC5A6: green, (biallelic; Peripheral motor neuropathy, childhood-onset, biotin-responsive, MIM# 619903; Neurodegeneration, infantile-onset, biotin-responsive, MIM# 618973) PMID:31754459 PMID:27904971
- POLA2: green, (biallelic; Telomere biology syndrome MONDO:0100137) PMID:39616267
- CHKB: green, (biallelic; Muscular dystrophy, congenital, megaconial type, MIM# 602541) PMID:21665002 PMID:23692895
- TGM5: green, (biallelic; Peeling skin syndrome 2, MIM#	609796) PMID:16380904
- RNF212B (ring finger protein 212B): amber, (biallelic; Infertility disorder, MONDO:0005047, RNF212B-related) PMID:37124137 PMID:40259604
- PRDM6: green, (monoallelic; Patent ductus arteriosus 3 MIM#617039) PMID:38071433 PMID:27716515
- CRACR2A: red, (biallelic; primary immunodeficiency disease, MONDO:0003778, CRACR2A-associated; Late onset combined immunodeficiency)
- KLB: green, (monoallelic; Hypogonadotropic hypogonadism MONDO:0018555, KLB-related) PMID:28754744
- FSCN1: red, (monoallelic; Neurodevelopmental disorder, MONDO:0700092, FSCN1-related) PMID:40874942
- ZDHHC16: amber, (biallelic; neurodevelopmental disorder MONDO:0700092, ZDHHC16-related) PMID:39313616
- LPIN1: green, (biallelic; Myoglobinuria, acute recurrent, autosomal recessive, MIM# 268200) PMID:18817903 PMID:32549891
- FEM1B: green, (monoallelic; Neurodevelopmental disorder with behavioral, ear, and skeletal abnormalities, MIM# 621263) PMID:31036916 PMID:38465576
- CD44: red, (unknown; [Blood group, Indian system] 609027)
- SLC26A8: green, (biallelic; non-syndromic male infertility due to sperm motility disorder MONDO:0017173) PMID:34923715 PMID:23582645
- ASS1: green, (biallelic; Citrullinemia MIM#215700; Urea cycle disorders and inherited hyperammonaemias) PMID:19006241
- PGK1: green, (x-linked; Phosphoglycerate kinase 1 deficiency, MIM# 300653; MONDO:0010392) PMID:6933565 PMID:1547346
- ANKS1B: green, (monoallelic; Neurodevelopmental disorder (MONDO:0700092), ANKS1B-related) PMID:38129387
- SIL1: green, (biallelic; Marinesco-Sjogren syndrome, MIM#248800; MONDO#0009567) PMID:24176978 PMID:16282977
- SBF1: green, (biallelic; Charcot-Marie-Tooth disease, type 4B3 , MIM#615284; MONDO:0014117) PMID:23749797 PMID:23749797
- SCN2B: red, (monoallelic; Brugada syndrome, MONDO:0015263)
- RASA2: amber, (monoallelic; Noonan syndrome MONDO:0018997, RASA2-related) PMID:41854160 PMID:25049390
- ZNF496: red, (monoallelic; Neurodevelopmental disorder, MONDO:0700092, ZNF496-related) PMID:40806714
- RNU6-9: green, (monoallelic; retinitis pigmentosa MONDO:0019200, RNU6-9-related) PMID:39830270
- AKNA: red, (biallelic; Primary ciliary dyskinesia, MONDO:0016575, AKNA-related)
- SYK: green, (monoallelic; Immunodeficiency-82 with systemic inflammation (IMD82) , MIM#619381) PMID:33782605
- FOXD3: red, (unknown; Autoimmune disease, susceptibility to, 1 MONDO:0011919; Aniridia, MONDO:0019172) PMID:16098053
- CEP55: green, (biallelic; Multinucleated neurons, anhydramnios, renal dysplasia, cerebellar hypoplasia, and hydranencephaly, MIM# 236500) PMID:28264986 PMID:28295209
- SCAPER: green, (biallelic; Intellectual disability; retinitis pigmentosa) PMID:28794130 PMID:31069901
- ZNF808: green, (biallelic; Pancreatic agenesis 3, MIM# 620991)
- ASNS: green, (biallelic; Asparagine synthetase deficiency, MIM#615574) PMID:24139043
- GRXCR1: green, (biallelic; Deafness, autosomal recessive 25, MIM# 613285) PMID:20137778 PMID:25802247
- MIR96: amber, (monoallelic; Deafness, autosomal dominant 50, MIM# 613074) PMID:19363479 PMID:29325119
- ARL6IP1: green, (biallelic; Spastic paraplegia 61, autosomal recessive MIM#615685) PMID:24482476 PMID:31272422
- EHHADH: green, (monoallelic; Fanconi renotubular syndrome 3; OMIM#615605) PMID:24401050 PMID:35738466
- ITGAM: red, (unknown)
- PHF6: green, (x-linked; Borjeson-Forssman-Lehmann syndrome, MIM# 301900) PMID:16912705
- NPR3: green, (biallelic; Boudin-Mortier syndrome, MIM#619543; Tall stature, skeletal abnormalities, aortic dilatation) PMID:30032985
- COG8: green, (biallelic; Congenital disorder of glycosylation, type IIh, MIM# 611182) PMID:17220172 PMID:28619360
- AHSG (alpha 2-HS glycoprotein): red, (biallelic; ?Alopecia-intellectual disability syndrome 1 MIM#203650; infantile cortical hyperostosis) PMID:9395485
- POMP: green, (both monoallelic and biallelic; Keratosis linearis with ichthyosis congenita and sclerosing keratoderma MIM#601952; Proteasome-associated autoinflammatory syndrome 2, MIM# 618048) PMID:20226437 PMID:27503413
- LZTS1: red, (unknown; Esophageal squamous cell carcinoma, somatic, MIM# 133239)
- MAN2A2: amber, (biallelic; Congenital disorder of glycosylation, MONDO:0015286, MAN2A2-reated) PMID:36357165 PMID:40628855
- MYEF2: red, (unknown)
- ETFA: green, (biallelic; multiple acyl-CoA dehydrogenase deficiency MONDO:0009282) PMID:1430199 PMID:1882842
- SPINK5: green, (biallelic; Netherton syndrome MIM# 256500) PMID:33534181 PMID:20657595
- FRAS1: green, (biallelic; Fraser syndrome 1, MIM#219000) PMID:12766769 PMID:18671281
- MYO9B: amber, (biallelic; Charcot-Marie-Tooth disease type 2 (MONDO:0018993), MYO9B-related) PMID:16720215 PMID:16423886
- GLRA1: green, (both monoallelic and biallelic; Hyperekplexia 1, MIM# 149400) PMID:8298642 PMID:16832093
- MGME1: green, (biallelic; Mitochondrial DNA depletion syndrome 11, MIM# 615084) PMID:23313956 PMID:29572490
- FRMD5: green, (monoallelic; Neurodevelopmental disorder with eye movement abnormalities and ataxia, MIM# 620094) PMID:36206744
- KCNH1: green, (monoallelic; KCNH1 associated disorder MONDO:0100485; Temple-Baraitser syndrome, OMIM:611816) PMID:33811134
- RAP1A: amber, (monoallelic; Kabuki syndrome MONDO:0016512, RAP1A-related) PMID:26280580
- MYH14: green, (monoallelic; Deafness, autosomal dominant 4A, MIM# 600652; Peripheral neuropathy, myopathy, hoarseness, and hearing loss 614369) PMID:15015131 PMID:25719458
- ABCC11: red, (unknown; [Axillary odor, variation in] 117800; [Colostrum secretion, variation in] 117800)
- TBC1D20: green, (biallelic; Warburg micro syndrome 4, MIM# 615663; Martsolf syndrome) PMID:24239381 PMID:32740904
- ALDOB: green, (biallelic; Fructose intolerance, hereditary, 229600) PMID:3083321
- AGRP: red, (monoallelic; {Leanness, inherited} 601665; {Obesity, late-onset} 601665) PMID:41680086
- MED29: amber, (biallelic; Pontocerebellar hypoplasia, MONDO:0020135, MED29-related)
- EMP2: amber, (both monoallelic and biallelic; nephrotic syndrome, type 10 MONDO:0014373; Ichthyosis, MONDO:0019269, EMP2-related) PMID:24814193 PMID:31508419
- RSPH4A: green, (biallelic; Ciliary dyskinesia, primary, 11, OMIM#612649) PMID:23798057 PMID:23798057
- FANCD2: green, (biallelic; Fanconi anemia, complementation group D2, MIM#227646; MONDO:0009214)
- FANCM: green, (biallelic; Spermatogenic failure 28, MIM# 618086; Premature ovarian failure 15 MIM#618096) PMID:30075111 PMID:29895858
- RAI2: red, (monoallelic; Congenital heart disease, MONDO:0005453)
- RAD51D (RAD51 paralog D): red, (monoallelic; {Breast-ovarian cancer, familial, susceptibility to, 4} 614291) PMID:28646019 PMID:31937788
- DDR2: green, (both monoallelic and biallelic; Spondyloepimetaphyseal dysplasia-short limb-abnormal calcification syndrome, MONDO:0010077; Warburg-cinotti syndrome, MONDO:0032579)
- TG: green, (biallelic; Thyroid dyshormonogenesis 3, MIM# 274700) PMID:33832185 PMID:19169491
- ITGB2: green, (biallelic; Leukocyte adhesion deficiency, MIM# 116920) PMID:1968911 PMID:1694220
- MAN2B1 (mannosidase alpha class 2B member 1): green, (biallelic; Mannosidosis, alpha-, types I and II, MIM# 248500; MONDO:0009561)
- WRAP53: green, (biallelic; Dyskeratosis congenita, autosomal recessive 3, MIM# 613988) PMID:21205863 PMID:32303682
- SAMD7: green, (biallelic; Macular dystrophy with or without cone dysfunction, MIM# 620762) PMID:38272031
- ACTL6B: green, (both monoallelic and biallelic; Epileptic encephalopathy, early infantile, 76, MIM#	618468; Intellectual developmental disorder with severe speech and ambulation defects, MIM#	618470) PMID:31134736 PMID:31031012
- RPL31: amber, (monoallelic; Diamond Blackfan anaemia) PMID:25042156 PMID:25424902
- SPIN4: amber, (x-linked; Lui-Jee-Baron syndrome MIM#301114) PMID:36927955
- SRCAP: green, (monoallelic; Floating-Harbor syndrome MIM#136140; Developmental delay, hypotonia, musculoskeletal defects, and behavioral abnormalities, MIM#	619595) PMID:33909990
- CYP2B6: red, (unknown; Efavirenz, poor metabolism of MIM#614546)
- TEFM: green, (biallelic; Combined oxidative phosphorylation deficiency 58, MIM#	620451) PMID:36823193
- F13A1: green, (biallelic; Factor XIIIA deficiency, MIM# 613225; MONDO:0013187) PMID:1644910 PMID:7727776
- LDHB: red, (biallelic; Lactate dehydrogenase B deficiency, MIM# 614128) PMID:6383647
- CAMK2A: green, (both monoallelic and biallelic (but biallelic mutations cause a more severe disease form); Mental retardation, autosomal recessive 63 MIM#618095; Mental retardation, autosomal dominant 53 MIM#617798) PMID:32600977 PMID:29784083
- EZH1: green, (both monoallelic and biallelic; Neurodevelopmental disorder (MONDO:0700092), EZH1-related) PMID:37433783
- YY1AP1 (YY1 associated protein 1): green, (biallelic; Grange syndrome, MIM# 602531; stenosis/occlusion of multiple arteries) PMID:31633303 PMID:30356112
- C19orf12: green, (both monoallelic and biallelic; Neurodegeneration with brain iron accumulation 4, MIM# 614298; Spastic paraplegia 43, autosomal recessive, MIM# 615043) PMID:33688131 PMID:21981780
- NUP133: green, (biallelic; Nephrotic syndrome, type 18, MIM#618177) PMID:30179222
- CYP2U1: green, (biallelic; Spastic paraplegia 56, autosomal recessive, MIM#615030) PMID:23176821 PMID:32006740
- BICD2: green, (both monoallelic and biallelic; Neurodevelopmental disorder (MONDO#0700092), BICD2-related; Spinal muscular atrophy, lower extremity-predominant, 2A, autosomal dominant, MIM# 615290) PMID:35896821 PMID:23664116
- PTH1R: green, (both monoallelic and biallelic; Failure of tooth eruption, primary MIM#125350; Eiken syndrome MIM#600002) PMID:7701349 PMID:8855805
- PIGM: green, (biallelic; Glycosylphosphatidylinositol deficiency, MIM#	610293; portal vein thrombosis) PMID:31445883 PMID:16767100
- UNC80: green, (biallelic; Hypotonia, infantile, with psychomotor retardation and characteristic facies 2, MIM# 616801; MONDO:0014777) PMID:26708751 PMID:26708753
- MUC5B (mucin 5B, oligomeric mucus/gel-forming): red, (monoallelic; {Pulmonary fibrosis, idiopathic, susceptibility to}, MIM# 178500) PMID:21506741 PMID:21506748
- DAZL: amber, (monoallelic; Primary ovarian failure, MONDO:0005387, DAZL-related) PMID:34794894 PMID:33095795
- PMP22: green, (both monoallelic and biallelic; Charcot-Marie-Tooth disease, type 1A, MIM# 118220; Charcot-Marie-Tooth disease, type 1E, MIM# 118300) PMID:32356557 PMID:32412171
- CRIPTO: red, (monoallelic; Congenital nervous system disorder, MONDO:0002320, TDGF1-related) PMID:12073012
- XPOT: green, (biallelic; Syndromic disease, MONDO:0002254)
- HTRA1: green, (both monoallelic and biallelic (but biallelic mutations cause a more severe disease form); Cerebral arteriopathy, autosomal dominant, with subcortical infarcts and leukoencephalopathy 2 MIM#616779; Cerebral arteriopathy, autosomal recessive, with subc) PMID:29895533 PMID:19387015
- EBF2: amber, (monoallelic; Lipodystrophy, MONDO:0006573, EBF2-related) PMID:41615236 PMID:38978649
- FGD4: green, (biallelic; Charcot Marie Tooth disease, type 4H, 609311; MONDO:0012250) PMID:17564959 PMID:31152969
- A2ML1: red, (monoallelic; Noonan syndrome) PMID:24939586 PMID:25862627
- HOXA1: green, (biallelic; Athabaskan brainstem dysgenesis syndrome MIM#601536; Bosley-Salih-Alorainy syndrome MIM#601536) PMID:16155570 PMID:18412118
- RECQL (RecQ like helicase): amber, (biallelic; RECON progeroid syndrome MONDO:0957266)
- GLDN: green, (biallelic; Lethal congenital contracture syndrome 11, MIM# 617194; MONDO:0014965) PMID:27616481 PMID:32812332
- TRIM36: red, (biallelic; anencephaly MONDO:0000819) PMID:28087737
- KCNJ5: green, (monoallelic; Hyperaldosteronism, familial, type III, MIM# 613677) PMID:21311022 PMID:22203740
- OVOL2: green, (monoallelic; Corneal dystrophy, posterior polymorphous, 1, MIM# 122000) PMID:26749309
- MARK2: green, (monoallelic; Intellectual developmental disorder, autosomal dominant 76, MIM# 621285)
- WDR26: green, (monoallelic; Skraban-Deardorff syndrome, MIM#617616) PMID:28686853 PMID:33506510
- CHRNA1: green, (biallelic; Multiple pterygium syndrome, lethal type, MIM# 253290; MONDO:0009668) PMID:26910802 PMID:10195214
- HIPK4: green, (monoallelic; Infertility disorder, MONDO:0005047, HIPK4-related) PMID:35931115
- C8B: green, (biallelic; C8 deficiency, type II MIM#613789) PMID:8098723 PMID:33563058
- PEX6: green, (both monoallelic and biallelic; Heimler syndrome 2, MIM#	616617; Peroxisome biogenesis disorder 4A (Zellweger), MIM#	614862)
- KIF3B: amber, (monoallelic; hepatic fibrosis; retinitis pigmentosa) PMID:32386558
- NONO: green, (x-linked; Intellectual developmental disorder, X-linked syndromic 34 - MIM#300967) PMID:26571461 PMID:27329731
- TMEM63B: green, (monoallelic; Developmental and epileptic encephalopathy 118, MIM#621250) PMID:37421948
- UCP2: amber, (monoallelic; {Obesity, susceptibility to, BMIQ4} 607447; Hyperinsulinism) PMID:19065272 PMID:11381268
- NBAS: green, (biallelic; Short stature, optic nerve atrophy, and Pelger-Huet anomaly, MIM# 614800; Infantile liver failure syndrome 2, MIM# 616483) PMID:31761904 PMID:35902954
- MAP1LC3B2: red, (monoallelic; Hereditary susceptibility to infection, MONDO:0015979, MAP1LC3B2 -related; Mollaret s meningitis (recurrent lymphocytic meningitis) due to HSV2) PMID:35748970 PMID:33310865
- PPP1R2: red, (biallelic; Neurodevelopmental disorder, PPP1R2-related) PMID:40597352 PMID:26558779
- VARS1: green, (biallelic; Neurodevelopmental disorder with microcephaly, seizures, and cortical atrophy; OMIM #617802) PMID:30755616 PMID:30755602
- AMOTL1: green, (monoallelic; Craniofaciocardiohepatic syndrome, MIM# 621192) PMID:33026150 PMID:36751037
- KRT86: green, (monoallelic; Monilethrix, MIM# 158000) PMID:9241275
- ACP5: green, (biallelic; Spondyloenchondrodysplasia with immune dysregulation, OMIM# 607944) PMID:26854080 PMID:26951490
- NFE2: red, (biallelic; thrombocytopenia MONDO:0002049, NFE2-related) PMID:31951293
- CCDC47: green, (biallelic; Trichohepatoneurodevelopmental syndrome, 618268) PMID:30401460
- THSD1: green, (both monoallelic and biallelic; Aneurysm, intracranial berry, 12 , MIM# 618734; Lymphatic malformation 13, MIM# 620244) PMID:27895300 PMID:33569873
- RYR1: green, (both monoallelic and biallelic; {Malignant hyperthermia susceptibility 1} MIM#145600; Central core disease, MIM# 117000) PMID:20301325
- ITSN2: green, (biallelic; Nephrotic syndrome MONDO:0005377, ITSN2-related)
- MAJIN: amber, (biallelic; Recurrent hydatidiform mole, non-obstructive azoospermia) PMID:39545410 PMID:33211200
- ST3GAL3: green, (biallelic; Mental retardation, autosomal recessive 12 MIM# 611090) PMID:23252400 PMID:21907012
- RFWD3: amber, (biallelic; Fanconi anemia, complementation group W, MIM# 617784) PMID:28691929 PMID:38058754
- DHPS: green, (biallelic; Neurodevelopmental disorder with seizures and speech and walking impairment, MIM#618480) PMID:30661771
- ATP6AP1: green, (x-linked; Immunodeficiency 47, MIM#300972; Hepatopathy) PMID:27231034
- NUDT6: red, (biallelic; Osteogenesis imperfecta, MONDO:0019019, NUDT6-related)
- CAPN15: green, (biallelic; Oculogastrointestinal neurodevelopmental syndrome, MIM# 619318; microphthalmia HP:0000568) PMID:32885237 PMID:33410501
- D2HGDH: green, (biallelic; D-2-hydroxyglutaric aciduria MIM#600721) PMID:25778941 PMID:31349060
- CAPZA1: amber, (biallelic; Infertility disorder, MONDO:0005047) PMID:41858859
- AAGAB: green, (monoallelic; Keratoderma, palmoplantar, punctate type IA (MIM#148600)) PMID:30451279 PMID:26608363
- CTNND1: green, (monoallelic; Blepharocheilodontic syndrome 2, MIM#	617681) PMID:28301459 PMID:32196547
- CHASERR: green, (monoallelic; Neurodevelopmental disorder with dysmorphic facies, absent speech and ambulation, and brain abnormalities, MIM# 621012) PMID:39442041
- SELENOI: green, (biallelic; Spastic paraplegia 81, autosomal recessive, MIM# 618768) PMID:28052917 PMID:39806532
- ZNF81: red, (x-linked; Intellectual disability) PMID:15121780
- XPO5: red, (biallelic; Nephrotic syndrome) PMID:26878725
- PPP2R2B (protein phosphatase 2 regulatory subunit Bbeta): amber, (monoallelic; Neurodevelopmental disorder MONDO:0700092, PPP2R2B-related) PMID:25356899 PMID:39565297
- TRAP1: green, (biallelic; Syndromic disease, MONDO:0002254, TRAP1-related) PMID:24152966
- SAT1: green, (x-linked; Systemic lupus erythematosus, MONDO:0007915, SAT1-related; Keratosis follicularis spinulosa decalvans) PMID:12215835 PMID:20672378
- DUOX1: red, (both monoallelic and biallelic; congenital hypothyroidism MONDO:0018612) PMID:29650690 PMID:28633507
- ACKR1: red, (unknown; Blood group, Duffy system MIM#110700)
- GJC2: green, (both monoallelic and biallelic; Spastic paraplegia 44, autosomal recessive MIM#613206; Leukodystrophy, hypomyelinating, 2 MIM#608804) PMID:19056803 PMID:31431325
- SALL4: green, (monoallelic; Duane-radial ray syndrome, MIM# 607323; MONDO:0011812) PMID:20301547
- C5: green, (biallelic; C5 deficiency MIM#609536) PMID:23743184 PMID:15488949
- SMARCA1: green, (x-linked; Neurodevelopmental disorder, MONDO:0700092, SMARCA1-related) PMID:26740508 PMID:26539891
- GLRB: green, (biallelic; Hyperekplexia 2, MIM# 614619) PMID:21391991 PMID:11929858
- SRP68: amber, (biallelic; Neutropenia, severe congenital, 10, autosomal recessive, MIM# 620534) PMID:32273475
- HSF2BP: green, (biallelic; Premature ovarian failure, OMIM#619245) PMID:32845237 PMID:35174157
- RNASEH2A: green, (biallelic; Aicardi-Goutieres syndrome 4 MIM#610333) PMID:15870678 PMID:25604658
- COLGALT1: green, (biallelic; Brain small vessel disease 3 MIM#618360) PMID:30412317 PMID:33709034
- TGFB3: green, (monoallelic; Loeys-Dietz syndrome 5, MIM# 615582) PMID:30071989 PMID:25835445
- IL17RD (interleukin 17 receptor D): red, (both monoallelic and biallelic; Hypogonadotropic hypogonadism 18 with or without anosmia, MIM# 615267) PMID:23643382 PMID:32389901
- HMGB3: red, (x-linked; X-linked colobomatous microphthalmia-microcephaly-intellectual disability-short stature syndrome	MONDO:0010485) PMID:24993872
- MT-TQ: amber, (mitochondrial; Mitochondrial disease (MONDO:0044970), MT-TQ-related) PMID:11171912 PMID:10996779
- ZNF862: red, (monoallelic; hereditary gingival fibromatosis MONDO:0016070 , ZNF862 -related)
- GAD1 (glutamate decarboxylase 1): green, (biallelic; Developmental and epileptic encephalopathy 89, MIM# 619124) PMID:15571623
- DISC1: red, (monoallelic; {Schizophrenia 9, susceptibility to} MIM#604906; Corpus callosum agenesis, MONDO:0009022, DISC1-related) PMID:18945897 PMID:21739582
- FAM111A: green, (both monoallelic and biallelic; Kenny-Caffey syndrome, type 2, MIM# 127000) PMID:23684011 PMID:32996714
- TAX1BP3: amber, (biallelic; Familial cardiomyopathy, MONDO:0005217, TAX1BP3-related) PMID:39963794 PMID:25645515
- XPNPEP3: green, (biallelic; Nephronophthisis-like nephropathy 1, OMIM #613159) PMID:20179356
- ARL6: green, (biallelic; Bardet-Biedl syndrome 3, MIM# 600151; Retinitis pigmentosa 55, MIM# 613575) PMID:15258860 PMID:32361989
- SIN3A: green, (monoallelic; Witteveen-Kolk syndrome, OMIM # 613406) PMID:27399968
- POU2AF1: amber, (biallelic; Agammaglobulinaemia, MONDO:0015977, POU2AF1-related) PMID:33571536
- GRIN2A: green, (both monoallelic and biallelic; Epilepsy, focal, with speech disorder and with or without mental retardation, MIM# 245570) PMID:30544257 PMID:35983985
- EHD1: amber, (biallelic; Inherited renal tubular disease, MONDO:0015962, EHD1-related) PMID:35149593
- TMEM163: green, (monoallelic; Hypomyelinating leukodystrophy, MONDO:0019046)
- PSMB8: green, (both monoallelic and biallelic; Proteasome-associated autoinflammatory syndrome 1, MIM# 256040; MONDO:0054698) PMID:21129723 PMID:21881205
- SOHLH2: red, (monoallelic; Inherited premature ovarian failure MONDO:0019852, SOHLH2-related) PMID:24524832 PMID:19014927
- ERCC6L2 (ERCC excision repair 6 like 2): green, (biallelic; Bone marrow failure syndrome 2, MIM# 615715) PMID:24507776 PMID:27185855
- XPR1: green, (both monoallelic and biallelic (but biallelic mutations cause a more severe disease form); Basal ganglia calcification, idiopathic, 6, MIM# 616413) PMID:25938945 PMID:41834789
- NEDD4L: green, (monoallelic; Periventricular nodular heterotopia 7, MIM# 617201) PMID:34087865 PMID:27694961
- PJVK (pejvakin): green, (biallelic; Deafness, autosomal recessive 59, MIM# 610220) PMID:16804542 PMID:26166082
- HR: green, (biallelic; Alopecia universalis MIM#203655; Atrichia with papular lesions MIM#209500)
- FXYD6: red, (unknown; Schizophrenia MONDO:0005090) PMID:17357072 PMID:26193471
- ARHGEF6: red, (x-linked; MENTAL RETARDATION X-LINKED TYPE 46) PMID:11017088
- DCAF15 (DDB1 and CUL4 associated factor 15): amber, (biallelic; Cornelia de Lange syndrome, MONDO:0016033, DCAF15-related)
